increased cellular isoleucine level
Schizosaccharomyces pombe, PomBase single-locus phenotype annotations

A cell phenotype observed in the vegetative growth phase of the life cycle in which the amount of L-isoleucine measured in a cell is higher than normal.

Identifier: FYPO:0006954
Synonyms: increased cellular isoleucine level during vegetative growth; increased cellular L-isoleucine level
Parent terms: is a increased level of substance in cell during vegetative growth

Genes whose perturbation gives this phenotype (1):
- cwh43 (glycosylceramide biosynthesis protein): cwh43-G753R (amino_acid_mutation, Not assayed or wild type, Other) PMID:30072439
